# Chorea

Organism: Homo sapiens
Source: Enrichr library DisGeNET
Set type: genes associated with a disease
Resource: https://www.disgenet.org

Genes (72):
AARS1 ACAT2 ADCY5 APTX ARSA ATXN1 ATXN3 ATXN7 C9orf72 CACNA2D2 CARS2 CHMP1A CLCN3 CP CSF2 CTDP1 CXCL10 CXCL9 DRD3 DYSF ERCC4 FBXO7 FOXG1 FRRS1L FTL
FXN GM2A GNAO1 GPR88 HDL3 HLA-A HLA-DQB1 HLA-DRB1 HTT JPH3 KCNMA1 KIF1C KIF5A LAMC2 LGI1 MECP2 MECR MRE11 NKX2-1 OPA3 PDE10A PDGFB PDGFRB PLA2G6 PNKD
PRNP PRODH PRRT2 RNF216 SEPSECS SGCE SLC16A2 SLC20A2 SLC2A1 SLC6A3 SLC6A8 SST TAC1 TAF1 TARDBP TBP TRAPPC11 TREM2 TSEN2 TSEN34 TYROBP VPS13A
